Breast_van'tVeer02_430genes_ERgenes
Homo sapiens, GeneSigDB

430 probesets.  Signature that identifies tumours of BRCA1 carriers        

Tissue: Breast
Study organism: Human
Platform: Agilent Array (custom)
Source paper: PMID 11823860, SuppTable41

Genes (361):
XRN1, ATR, LIMCH1, PNMT, RPS24, SC5D, ARB2A, CD19, PIEZO2, TSPAN8, DNAJA4, SFRP2, AFF1, ECI1, PPP1CB, GPC4, RRP1, PRKD1, SYNJ2BP, RAB3B, MAST4, LDOC1, SFXN5, WLS, ATF3,
MTF2, POU2F2, PALLD, KCTD6, BEX4, TOX3, MEI1, ANKRD50, EML4, CENPF, UBE2Q2, REEP1, IDO1, FRMD6, SCAMP1, CYP4X1, TRAF3IP3, CYS1, CPE, PUM3, TRAF4, DIP2C, HEY1, DUSP6, IGHG3,
KLHL42, HMGCS2, LYAR, TCTN1, JAGN1, PTGR1, BMPR2, GATA3, NMB, PUS1, PIP4K2A, NEURL1B, AC024270.1, USP22, TNFSF13B, S100A1, ZFHX3, ARPC4, MICAL2, SPDEF, VRK2, STXBP1, TMEM45B, ZNF395, NIBAN2,
TPPP3, LASP1, EPHA4, UCHL3, ACKR3, SLC7A2, KDM2B, STK39, NOLC1, ADGRV1, CAPN13, REEP5, ANO1, HTRA1, SORD, ENC1, FAM50B, BYSL, NPTN, MS4A1, MAP3K1, VEZF1, PDXK, GPR180, ATP8B1,
GREM1, POU2AF1, ROGDI, AKAP19, GLIPR2, KIF9, RRP1B, EPDR1, SLC40A1, TFPI, UQCRQ, PGBD5, CEP57, GOLM1, LRRC8D, DDX21, AC005013.1, SLC26A10P, NTN3, DNTTIP2, COL23A1, EEF1D, F8A1, CYBB, BOP1,
SEMA4D, UBXN10, TMEM86A, CA12, INHBC, MYC, ZBTB41, IL4I1, TENT5C, CREB3L2, CFAP45, ZDHHC17, BPI, SYNDIG1, PLA2G10, COL3A1, LRWD1, MTMR2, TNNT1, SFT2D2, DUSP4, SULT1A2, UNC5B, PALMD, TCF7,
ANK3, KLHL2, NUDT16L1, SMOC2, KRT16, ASTN2, RPL23A, ETFB, DUSP13B, PIGT, NEO1, MATN3, CXCR3, TRPM5, PLCXD1, ZPR1, GPM6B, ISG20, ITGBL1, IRX2, NRBF2, TMEM139, COQ5, RP11-1280I22.1, MYBL1,
SLC9A2, RPL5, LURAP1L, GPRC5C, CRYM, PRRX2, ITGB6, UCHL5, SLC30A7, GLRX2, SOD2, SERPINF1, LMO4, TYMP, ITGB5, SSR1, ZNF644, CALB2, LRRC59, TMX4, PDLIM3, CLIC6, PDE8B, YWHAH, FCRL5,
CCL2, ABL2, IL23A, GEMIN4, RPS18, PHF20L1, STARD10, NREP, MFSD2A, MPDZ, BRD8, INPP5J, PSME4, ATF4, TICRR, VRTN, LRRC8C, ZNF267, REXO2, CDC42BPA, DOP1B, APPL2, IGHM, PLK2, CCDC74B,
MID1IP1, SPAG5, IGFBP7, TRABD2A, KANK2, SLC11A2, TTC7A, KRT10-AS1, CRTAP, FOXN2, THEMIS2, TMBIM6, IFITM1, RNF114, MYLIP, MEIS3, SH3BP4, KLHDC9, FMOD, RIGI, WWOX, MCM4, VPREB3, HSD11B2, PRDM6,
HAGH, SERBP1, PIM2, PRSS23, EMP2, PIERCE1, CTSK, DCAF4, TASOR2, F2RL1, DDX39A, PACSIN3, SOX10, FBXL2, TMEM50B, LFNG, SLC5A6, DNALI1, P2RX5, SLC43A3, CAMK2N1, RAB11FIP3, CNGA1, CDH11, AGAP2,
RBM38, KCNN4, CA2, LRRC17, LRIG3, GLT8D2, GALNT6, LAMP3, DRAP1, BLTP2, INPP4B, PPT1, RNF43, GJA1, GOSR1, NME2, ACOX2, COL4A1, CSNK1A1, TRIP6, RMND5B, TSPYL4, SPON1, P2RY10, AHNAK,
PARVA, IGLL1, WDR43, MPZL1, SAR1A, SDF2, NUFIP2, NME1, CFAP184, DCUN1D5, PLAT, CLEC11A, GALNT7, OGG1, MIS18A, SEC13, PHLDB2, CHGA, UNC119, TMEM167A, MATN2, NTN4, RTCA, PRKG1, RETSAT,
NUAK1, YBX1, CD5, S1PR3, TMEM98, CRACDL, GBP1, DKK3, MAP7D3, E2F2, TSPAN15, WT1, DNAJC2, SPARC, ODF2L, C1QTNF3, VGLL1, NQO1, CTSF, GLI3, IGFBP2, SERPINA6, DENND3, APCDD1, CCDC82,
VIM, ART3, BAIAP2L2, IRF5, USP54, TBC1D9, SNPH, WDR74, KLF9, HEATR1, ATAD3A
